Organism: Candida tropicalis MYA-3404
Source: Gene Ontology annotations
Aspect: biological process
Evidence codes: IEA electronic annotation

Genes annotated directly (1):
- URA3 (orotidine-5'-phosphate decarboxylase): acts upstream of or within, IEA

GO term: cell migration
The controlled self-propelled movement of a cell from one site to a destination guided by molecular cues.
Identifier: GO:0016477
Parent terms: is a cell motility
